# pheochromocytoma

Organism: Homo sapiens
Source: GenCC gene-disease validity submissions

Genes (7):
- VHL (von Hippel-Lindau tumor suppressor): definitive (autosomal dominant, G2P) PMID:8592333 PMID:9663592
- SDHD (succinate dehydrogenase complex subunit D): definitive (autosomal dominant, G2P) PMID:11156372
- RET (ret proto-oncogene): definitive (autosomal dominant, G2P) PMID:8825918
- KIF1B (kinesin family member 1B): moderate (autosomal dominant, Ambry Genetics); limited (autosomal dominant, Labcorp Genetics (formerly Invitae)) PMID:605995 PMID:18334619
- SDHB (succinate dehydrogenase complex iron sulfur subunit B): definitive (autosomal dominant, G2P) PMID:11404820 PMID:12000816
- TMEM127 (transmembrane protein 127): definitive (autosomal dominant, Ambry Genetics); strong (autosomal dominant, Labcorp Genetics (formerly Invitae)) PMID:20154675 PMID:21156949; strong (autosomal dominant, PanelApp Australia); definitive (autosomal dominant, G2P) PMID:21613359 PMID:24334760
- MAX (MYC associated transcriptional regulator X): definitive (autosomal dominant, Ambry Genetics); strong (autosomal dominant, Labcorp Genetics (formerly Invitae)) PMID:20301715 PMID:21685915; definitive (autosomal dominant, G2P) PMID:24523625

Identifier: MONDO:0008233
